# ST033225

Organism: Homo sapiens
Source: DSigDB
Evidence: Therapeutic Target Database

Inhibitor (4):
ELANE F2 KLKB1 PLAU
